Organism: Homo sapiens
Source: miEAA, miRTarBase mature

microRNAs (2):
- hsa-miR-382-5p
- hsa-miR-548e-5p

microRNA set: SLC3A1
